Organism: Homo sapiens
Source: HGNC gene groups

Members (9):
- XK (X-linked Kx blood group antigen, Kell and VPS13A binding protein)
- XKR3
- XKR4
- XKR5
- XKR6
- XKR7
- XKR8
- XKR9
- XKRX

Gene group: XK related family (XKR)
References: PMID:25479087, PMID:25231987, PMID:35901096.
Identifier: HGNC group 955
